Gene set: Adipokines and Cytokines in Insulin Resistance in Skeletal Muscles
Species: Homo sapiens
Database: Enrichr library Elsevier Pathway Collection
Set type: genes taking part in a curated pathway
Resource: http://www.transgene.ru/disease-pathways/

Genes (53):
- TBC1D4 (TBC1 domain family member 4)
- LPL (lipoprotein lipase)
- CD36 (CD36 molecule (CD36 blood group))
- TYK2 (tyrosine kinase 2)
- LEP (leptin)
- PPP1CC (protein phosphatase 1 catalytic subunit gamma)
- JAK1 (Janus kinase 1)
- PRKCZ (protein kinase C zeta)
- CXCL5 (C-X-C motif chemokine ligand 5)
- SREBF1 (sterol regulatory element binding transcription factor 1)
- ADIPOR1 (adiponectin receptor 1)
- APPL1 (adaptor protein, phosphotyrosine interacting with PH domain and leucine zipper 1)
- ACACA (acetyl-CoA carboxylase alpha)
- TNFRSF1A (TNF receptor superfamily member 1A)
- GYS2 (glycogen synthase 2)
- INS (insulin)
- JAK2 (Janus kinase 2)
- CXCR2 (C-X-C motif chemokine receptor 2)
- PIK3R1 (phosphoinositide-3-kinase regulatory subunit 1)
- IL6R (interleukin 6 receptor)
- SLC27A1 (solute carrier family 27 member 1)
- PRKCD (protein kinase C delta)
- STAT3 (signal transducer and activator of transcription 3)
- PRKAB1 (protein kinase AMP-activated non-catalytic subunit beta 1)
- SLC2A4 (solute carrier family 2 member 4)
- UCP2 (uncoupling protein 2)
- PRKCQ (protein kinase C theta)
- AKT1 (AKT serine/threonine kinase 1)
- TNF (tumor necrosis factor)
- PPARA (peroxisome proliferator activated receptor alpha)
- ACACB (acetyl-CoA carboxylase beta)
- SOCS1 (suppressor of cytokine signaling 1)
- LEPR (leptin receptor)
- INSR (insulin receptor)
- PRKAA1 (protein kinase AMP-activated catalytic subunit alpha 1)
- IRS1 (insulin receptor substrate 1)
- ACLY (ATP citrate lyase)
- CPT1B (carnitine palmitoyltransferase 1B)
- IL6ST (interleukin 6 cytokine family signal transducer)
- SOCS6 (suppressor of cytokine signaling 6)
- HMGCR (3-hydroxy-3-methylglutaryl-CoA reductase)
- ACOX1 (acyl-CoA oxidase 1)
- RXRA (retinoid X receptor alpha)
- SOCS3 (suppressor of cytokine signaling 3)
- IRS2 (insulin receptor substrate 2)
- ADIPOQ (adiponectin, C1Q and collagen domain containing)
- ACSL1 (acyl-CoA synthetase long chain family member 1)
- PRKAG1 (protein kinase AMP-activated non-catalytic subunit gamma 1)
- STK11IP (serine/threonine kinase 11 interacting protein)
- PDPK1 (3-phosphoinositide dependent protein kinase 1)
- STK11 (serine/threonine kinase 11)
- IL6 (interleukin 6)
- GSK3B (glycogen synthase kinase 3 beta)
